Organism: Mus musculus
Source: Gene Ontology annotations
Aspect: biological process
Evidence codes: IEA electronic annotation; IMP mutant phenotype; ISO sequence orthology; ISS sequence or structural similarity

Genes annotated directly (7):
- Cttn (cortactin): involved in, ISS; ISO; IEA
- Arpc5 (actin related protein 2/3 complex, subunit 5): involved in, ISO
- Phpt1 (phosphohistidine phosphatase 1): involved in, ISO
- Wasf1 (WASP family, member 1): involved in, IEA
- Wasf2 (WASP family, member 2): involved in, IEA
- Mtss2 (MTSS I-BAR domain containing 2): acts upstream of or within, IMP PMID:18413296
- Wasf3 (WASP family, member 3): involved in, IEA

Further genes annotated to more specific terms (42):
Parvb, S1pr1, Nckap1, Nup85, Myo9b, Itgb1, Arhgef6, Spef1, Ccdc88a, Carmil1, Dmtn, Ajuba, Vav3, Fgd4, Cyfip1, Cdh13, Pxn, Ablim2, Ablim1, Nck2, Ptpro, Pmp22, Vav2, Kit, Golph3,
Plekho1, Rac1, Whamm, Snx2, Rhod, Sh2b1, Ablim3, Capzb, Nck1, Arhgef4, Srgap2, P2ry12, Spata13, Vcl, Abi1, Snx1, Arhgef7

GO term: lamellipodium organization
A process that is carried out at the cellular level which results in the assembly, arrangement of constituent parts, or disassembly of a lamellipodium. A lamellipodium is a thin sheetlike process extended by the leading edge of a crawling fibroblast; contains a dense meshwork of actin filaments.
Identifier: GO:0097581
Parent terms: is a plasma membrane bounded cell projection organization
Child terms with annotated genes: lamellipodium assembly (39); lamellipodium morphogenesis (8)
